GO term: 4-galactosyl-N-acetylglucosaminide 3-alpha-L-fucosyltransferase activity
Species: Danio rerio
Database: Gene Ontology annotations
Description: Catalysis of the reaction: GDP-beta-L-fucose + beta-D-galactosyl-(1,4)-N-acetyl-D-glucosaminyl-R = GDP + 1,4-beta-D-galactosyl-(1,4)-[alpha-L-fucosyl-(1,3)]-N-acetyl-D-glucosaminyl-R.
Identifier: GO:0017083
Synonyms: galactoside 3-L-fucosyltransferase activity
Parent terms: is a alpha-(1->3)-fucosyltransferase activity
Aspect: molecular function
Evidence codes: IBA biological aspect of ancestor; IEA electronic annotation

Genes annotated directly (4):
- ft2 (alpha(1,3)fucosyltransferase gene 2): enables, IEA; IBA
- fut9b.3 (fucosyltransferase 9b, tandem duplicate 3): enables, IEA; IBA
- si:ch1073-440p11.2 (si:ch1073-440p11.2): enables, IEA; IBA
- zmp:0000001132 (zmp:0000001132): enables, IBA

Genes annotated directly: enables, IEA (5):
ft1, fut9b.1, fut9b.2, fut9b.5, fut9b.6
